Organism: Mus musculus
Source: CellMarker 2.0
Tissue: Anorectal junction
Condition: normal

Marker genes (1):
- Krt10 (keratin 10): experiment (PMID 33980830)

Cell type: Anal canal suprabasal cell, Anorectal junction
Papers: A stem cell population at the anorectal junction maintains homeostasis and participates in tissue regeneration. Nature communications 2021 (PMID 33980830)
